ZNF532 (zinc finger protein 532)
Homo sapiens, ChEA3 tissue library, heart

Content: genes co-expressed with the factor in samples of this tissue

Co-expressed genes (300):
GPATCH8, BAZ1B, ZNF318, PHACTR4, SP1, NCBP3, ZCCHC14, FAM193A, RPRD2, ZNF134, MED14, PRPF8, ZNF592, MED1, ARHGAP32, RBM33, MLLT10, SIN3A, CTNND1, ATXN2, XPO7, TJP1, RNF38, NCOA6, SETD2,
SMC1A, SYNRG, PHF12, CTCF, RCOR1, KANSL1, NUP153, USP7, GATAD2B, CASP2, CKAP5, TTC17, HEATR6, NIPBL, LARP1, PBX1, IPO9, ZNF207, SON, RAD54L2, N4BP1, SPIN1, ERC1, NFYA, ZNF587,
ABI2, POGK, ZNF623, HIVEP1, DUSP16, ZSCAN25, FOXJ3, TNRC6C, SIMC1, CHD8, SEC24B, TTI1, NR2C2, POLR2D, CEP95, EMSY, TLK2, DMTF1, CHD2, MTOR, PAXIP1, BRD8, HTT, RBM28, SUDS3,
SERTAD2, DDX18, KIAA0753, NSD3, EP400, ICE1, LUC7L, ZNF445, RBM12, DCAF7, OGG1, LSM14A, POM121C, PRRC2C, POM121, NUP214, CREB3L2, SECISBP2, CRKL, MSL2, SMC3, RFX7, USP42, SNX5, TNKS,
MSH5, RBM26, ATP6V0A2, KMT5B, SAP130, SNRNP200, VEZT, ZNF507, EIF4G2, MED28, FAM120B, DIDO1, EPC2, DDX55, CHAMP1, TNRC6A, BRPF3, ZBTB34, HNRNPUL1, EXOSC10, PRPF38A, NUP188, LATS1, RBSN, RUNX1T1,
ZSCAN9, ARID2, QSER1, PRDM2, WDR20, BTBD7, UPF3A, ANKRD11, CCNT2, SFPQ, ANKRD17, HMGXB4, KMT2D, POLR3C, TAF4, TTC28, PWWP2A, ETV3, DDX42, TOPBP1, DROSHA, R3HDM1, PIP4K2B, HIP1, DICER1,
SUPT20H, TAMM41, SGPL1, CEP89, SCAF4, TET3, RBM23, BRAP, PHAF1, ANAPC7, TEAD1, ZNF827, ZMYND8, MTNAP1, MDM4, VEZF1, RNF34, MASP2, SENP1, ZBED4, FARP1, YTHDF1, SPTAN1, STAU1, AMER1,
RNF4, SRSF6, TCF12, RNF111, ARID1A, PIP5K1A, MTPAP, MCM8, MRTFB, BCAS3, ZSCAN29, SPEN, ARHGAP19, ZNF16, FIRRM, ZKSCAN8, LARS1, PSPC1, MTCL2, NUP155, DHX8, S100PBP, BCL9, CREBBP, CPSF7,
CPSF6, SLX4IP, ZNF195, LUZP1, POLE, DDX17, CELF1, CNOT1, CBFA2T2, MED12, PNN, SOCS7, LIN54, FXR1, SRRM2, KDM6A, CSE1L, TCERG1, ZNF496, STIM2, NUP98, ZBTB5, POLD3, MIS12, PRR14L,
PSTK, ALG13, GEN1, MSL1, JADE3, CSRNP2, WBP11, ALDH7A1, ZNF7, FUBP1, FOXRED2, CSPP1, ZNF621, ZSCAN22, REST, ATF7IP, GARRE1, PHLPP1, OTUD3, RIMKLB, ZFR, RBL1, CPAP, ZNF93, AUTS2,
KMT2A, TCF20, SENP5, WAPL, NEMP1, U2SURP, PIK3C2B, CAPRIN1, ADNP, ZNF776, ZNF852, TMTC2, STK35, BICRAL, ZNF571, HP1BP3, POLG2, SRRM1, PPP4R3A, JMJD1C, KAT6B, IGF1R, DCAKD, DDX52, AADAT,
YWHAE, AGO1, ELF2, PPP1R10, AP2B1, E2F8, CHD6, ZNF35, DNMT3A, PRDM10, ZNF606, UNK, GON4L, WEE1, MED17, XRCC5, PUM1, ZNF236, HIF1AN, ZNF660, FBXO34, ASXL1, SENP2, KIF23, DCAF1
